mmu-miR-6358
Mus musculus, DIANA-TarBase v9

Targets supported by HITS-CLIP (65):
- Snd1 (staphylococcal nuclease and tudor domain containing 1)
- Zbtb9 (zinc finger and BTB domain containing 9)
- Scd2 (stearoyl-Coenzyme A desaturase 2)
- Fndc3a (fibronectin type III domain containing 3A)
- Rab22a (RAB22A, member RAS oncogene family)
- Slc35f5 (solute carrier family 35, member F5)
- Rac1 (Rac family small GTPase 1)
- Dpp3 (dipeptidylpeptidase 3)
- Tnrc6a (trinucleotide repeat containing 6a)
- Spty2d1 (SPT2 chromatin protein domain containing 1)
- Rab12 (RAB12, member RAS oncogene family)
- Arf1 (ARF GTPase 1)
- Tmem64 (transmembrane protein 64)
- Mtdh (metadherin)
- Ptgfrn (prostaglandin F2 receptor negative regulator)
- Ubap1 (ubiquitin-associated protein 1)
- Cdc50a (cell division cycle 50 P4-ATPase accessory subunit A)
- Uqcrc1 (ubiquinol-cytochrome c reductase core protein 1)
- Btg2 (BTG anti-proliferation factor 2)
- Trim21 (tripartite motif-containing 21)
- Ccn2 (cellular communication network factor 2)
- Dars1 (aspartyl-tRNA synthetase 1)
- Gm50253
- Gbp7 (guanylate binding protein 7)
- Laptm5 (lysosomal-associated protein transmembrane 5)
- Zfp710 (zinc finger protein 710)
- Cnot6 (CCR4-NOT transcription complex, subunit 6)
- Cast (calpastatin)
- Rnft1 (ring finger protein, transmembrane 1)
- Rab5c (RAB5C, member RAS oncogene family)
- Wasl (WASP like actin nucleation promoting factor)
- Smpd4 (sphingomyelin phosphodiesterase 4)
- Tigar (Trp53 induced glycolysis regulatory phosphatase)
- Setd1b (SET domain containing 1B)
- Slc25a13 (solute carrier family 25 (mitochondrial carrier, adenine nucleotide translocator), member 13)
- Golph3 (golgi phosphoprotein 3)
- Atad2 (ATPase family, AAA domain containing 2)
- Prkd2 (protein kinase D2)
- Ptpn11 (protein tyrosine phosphatase, non-receptor type 11)
- Tor4a (torsin family 4, member A)
- Ucp2 (uncoupling protein 2 (mitochondrial, proton carrier))
- Zc3h13 (zinc finger CCCH type containing 13)
- Bcl11b (B cell leukemia/lymphoma 11B)
- Helz2 (helicase with zinc finger 2, transcriptional coactivator)
- Atp5f1a (ATP synthase F1 subunit alpha)
- Cbx5 (chromobox 5)
- Gigyf1 (GRB10 interacting GYF protein 1)
- Numb (NUMB endocytic adaptor protein)
- Mki67 (antigen identified by monoclonal antibody Ki 67)
- Acadm (acyl-Coenzyme A dehydrogenase, medium chain)
- Galk1 (galactokinase 1)
- Wdsub1 (WD repeat, SAM and U-box domain containing 1)
- Epas1 (endothelial PAS domain protein 1)
- Mecp2 (methyl CpG binding protein 2)
- Zbtb38 (zinc finger and BTB domain containing 38)
- Paxip1 (PAX interacting (with transcription-activation domain) protein 1)
- Thbs1 (thrombospondin 1)
- Atad3a (ATPase family, AAA domain containing 3A)
- Celf1 (CUGBP, Elav-like family member 1)
- Uap1 (UDP-N-acetylglucosamine pyrophosphorylase 1)
- Hapstr1 (HUWE1 associated protein modifying stress responses)
- Msmo1 (methylsterol monoxygenase 1)
- Atrn (attractin)
- Il4ra (interleukin 4 receptor, alpha)
- Rsf1 (remodeling and spacing factor 1)
